Organism: Schizosaccharomyces pombe
Source: PomBase single-locus phenotype annotations

Genes whose perturbation gives this phenotype (1):
- mto1 (gamma tubulin complex linker Mto1): mto1delta (deletion, microscopy) PMID:15772152

Phenotype: abolished cytoplasmic microtubule depolymerization at plus end at cell tip
A cellular process phenotype observed in the vegetative growth phase of the life cycle in which cytoplasmic microtubule depolymerization, i.e. the removal of tubulin dimers from a cytoplasmic microtubule, does not occur at the plus end of the microtubule at the cell tip. Normally, rapid depolymerization takes place when the growing plus end of the microtubule reaches the cell tip.
Identifier: FYPO:0004616
Synonyms: abolished cytoplasmic microtubule depolymerisation at plus end at cell tip; abolished cytoplasmic microtubule depolymerization at plus end at cell end; abolished cytoplasmic microtubule depolymerization at plus end at cell tip during vegetative growth; abolished plus-end specific microtubule depolymerization at cell tip; cytoplasmic microtubule depolymerization at plus end at cell tip abolished
Parent terms: is a abnormal microtubule depolymerization during vegetative growth
